# PITX2 (paired like homeodomain 2)

Organism: Homo sapiens
Source: ChEA3 tissue library, pancreas
Content: genes co-expressed with the factor in samples of this tissue

Co-expressed genes (300):
GPC3, RNASEH1P1, TMEM98, BAMBI, CKB, F2, RNASEH1P2, HMGCS2, SLN, PROK1, CCDC160, SOSTDC1, MEP1A, URAD, HAND1, PLA2G12B, AMHR2, RCN2, MCRIP2P1, AFP, C19orf67, SULT1E1, TMEM185A, TMEM35A, REEP6,
AC090774.2, RP11-69M1.1, ZCCHC12, NUDT10, LUM, COL26A1, APOA1, AC009133.22, RP11-746P2.6, TDO2, ADAM18, CYP4X1, MACROH2A2, IDH1, TYRP1, SERTM2, RP11-235G24.2, UGT3A1, SLC39A2, GSTA8P, PRSS35, LIN28B, EGFLAM, UGT3A2, MEST,
ITLN2, SYTL5, QPRT, KDELR3, CDX2, SHISA3, MTTP, RP11-557C9.1, MLLT11, ASGR2, IGFBP3, ST6GALNAC3, ID2, KLHDC8B, H1-1, SELENOP, UNC93A, FSHR, RP11-224O19.4, SLC2A14, NHERF1, GNRH2, RP1-27C22.1, AWAT2, DOK4,
AKR1D1, TMEM88, ANXA13, TAC3, RP11-277J24.1, VTN, RPL31P40, RP11-181D18.4, CTD-2049O17.1, APOE, CFHR5, ABCC6P1, NREP, RP11-478B11.2, LHFPL3, MESTP3, MFAP2, PTN, TNNI1, RP11-807H22.5, PLAC1, CTD-2265D6.2, CSRP2, OPN1MW2, MPTX1,
PCNAP1, TSPAN6, PAPSS1, BIN1, PHEX, FBLN1, DUSP9, COL21A1, RP11-72K17.1, OR1AA1P, LDHAL6DP, FLRT3, MTND4P8, PLG, RPL32P35, MARK2P12, PRELID3BP8, RP11-767C4.1, ZIC3, SMLR1, TRPC4, DCPH1, FAT1P1, MBL2, FMO1,
CEBPA, RP11-672A2.7, RSPO2, RP13-644M16.2, RP11-673D15.7, CYP46A4P, RP11-231N9.1, UPK3A, RPL37P15, SALL4, CTD-2517O10.5, LYPD6B, OR10G4, SPMIP5, SULT1C4, GUCA1A, OR6C65, RPS17P14, EEF1GP7, RARRES2P1, N4BP2, MTND6P17, OTX2, KB-1562D12.3, C8orf34,
TEAD2, FAM151A, LDHB, MAGED1, VWCE, PTPN5, FBN3, AK4, RP11-406H23.5, MRPL42P6, RP11-72I2.1, IGF2BP1, GBA3, PCDH15, RHOXF1P2, PRDM6, RPL36P18, TMEM200B, RP11-320N7.1, EXTL2, CGA, SOHLH1, SLC2A3, CLDN19, KHDRBS2,
SOAT2, SLC5A12, CTB-20D2.1, GLYATL2, RSPRY1, HEPH, PON2, SLITRK3, HHEX, RPL39P6, RP11-815I9.5, ZC4H2, PCDH11X, XXBAC-BPGBPG34I8.1, CD24, MAGED2, PRPSAP2, GYG2, LYPLA2, PRR13P2, RP11-781P14.3, BHMT, CPN1, RP11-261B23.2, RP11-707G14.8,
MYCN, RP11-350D17.3, FGFR2, ACOX2, DCN, HMGN1, RPS3AP15, TTC6, MSANTD3-TMEFF1, ID3, RS1, GAL3ST3, TPPP2, RP13-347D8.7, ADH5, TMED9, TBX20, FZD7, ACSS3, CBX2, GLDC, DIPK2A, TET1, ELAVL1, KCNH5,
COX6CP3, RP11-151G12.2, RP11-21M7.2, APOA2, RP11-717A5.1, SMTNL2, RPS3P1, CTD-2005D20.1, RP13-644M16.3, DEFB135, CTD-2540L5.9, RP1-37N7.5, ANGPTL6, CAVIN4, APOM, HDAC2, TGIF2, FOXA1, HEY1, PPP1R27, ATP6V1G1P3, ARSL, IDH2, TSBP1, PRTG,
OR13F1, GATA6, FREM1, IVNS1ABP, AC012501.3, ALX1, TLN2, RBBP4, TMSB15A, CDH2, PPEF1, LAPTM4B, SLC51B, RARS2, PANK1, TRIL, RP11-349G13.1, FABP1, C1orf185, TEX46, RP13-147D17.1, RP11-746M1.2, HCRTR2, EGFL6, RP11-347H15.3,
NNAT, SLC2A8, GATA5, MAGED4B, RPS6P7, ZNF385B, ZNF232, TDRD7, CTD-2336H13.1, MARCKSL1, LAMA1, PCDH20, CCDC141, APOA5, ADAMTS16, RPSAP23, ADAMTS19, DNMT3A, CYREN, TRIM71, OR10G9, KRAS, CASP6, GLYATL1, A4GNT
